triglyceride-rich lipoprotein particle remodeling
Mus musculus, Gene Ontology annotations

The acquisition, loss or modification of a protein or lipid within a triglyceride-rich lipoprotein particle, including the hydrolysis of triglyceride by lipoprotein lipase, with the subsequent loss of free fatty acid, and the transfer of cholesterol esters to a triglyceride-rich lipoprotein particle by cholesteryl ester transfer protein (CETP), with the simultaneous transfer of triglyceride from a triglyceride-rich lipoprotein particle.

Identifier: GO:0034370
Synonyms: triacylglycerol-rich lipoprotein particle remodeling; triacylglycerol-rich lipoprotein particle remodelling; triglyceride-rich lipoprotein particle remodelling
Parent terms: is a plasma lipoprotein particle remodeling
Child terms with annotated genes: chylomicron remodeling (5); very-low-density lipoprotein particle remodeling (6)
Aspect: biological process
Evidence codes: IEA electronic annotation; IMP mutant phenotype; ISO sequence orthology

Genes annotated directly (2):
- Apoa2 (apolipoprotein A-II): involved in, IEA; ISO
- Apoa5 (apolipoprotein A-V): acts upstream of or within, IMP (occurs in plasma) PMID:16166565

Further genes annotated to more specific terms (7):
Apoa4 Apoc2 Apoe Apoh Lcat Lipc Lpl
